PHF1
Homo sapiens, miEAA, NPInter mature

microRNAs (26):
hsa-miR-106a-3p hsa-miR-106b-3p hsa-miR-1249-3p hsa-miR-138-2-3p hsa-miR-20b-3p hsa-miR-302a-3p hsa-miR-302b-3p hsa-miR-302d-3p hsa-miR-302e hsa-miR-339-5p hsa-miR-370-3p hsa-miR-372-3p hsa-miR-373-3p hsa-miR-382-5p hsa-miR-488-3p hsa-miR-519d-3p hsa-miR-520a-5p hsa-miR-520b-3p hsa-miR-520c-3p hsa-miR-520d-5p hsa-miR-520e-3p hsa-miR-526b-3p hsa-miR-6866-3p hsa-miR-7153-5p hsa-miR-874-3p
hsa-miR-93-3p
